Relations of Homo sapiens SGO1 in curated interaction databases, through Pathway Commons

SGO1 interacts with ALDH1B1 (IntAct/BioGRID) [PMID 26496610]; ARGLU1 (IntAct) [PMID 30698747]; AURKB (DIP/BioGRID) [PMID 17322402, 20739936]; BUB1B (BioGRID) [PMID 22374677]; CBX1 (IntAct/DIP/BioGRID) [PMID 18716626, 21346195, 24981860]; CBX3 (IntAct/DIP/BioGRID) [PMID 18716626, 24981860]; CBX5 (IntAct/DIP/BioGRID) [PMID 18716626, 20231385, 20562864, 21346195, 24981860]; CDCA5 (IntAct/DIP/BioGRID) [PMID 23242214]; CDCA8 (IntAct/DIP/BioGRID) [PMID 20739936]; CENPC (IntAct) [PMID 20562864]; CHAF1A (BioGRID) [PMID 24981860]; CHAF1B (BioGRID) [PMID 24981860]; CHAMP1 (BioGRID) [PMID 24981860]; CHD1L (IntAct/BioGRID) [PMID 26496610]; CHMP2B (IntAct/BioGRID) [PMID 26496610]; CIP2A (BioGRID) [PMID 25736928]; CTR9 (BioGRID) [PMID 33961781]; CTSC (IntAct/BioGRID) [PMID 26496610]; DNMT3B (IntAct/BioGRID) [PMID 26496610]; DROSHA (IntAct/BioGRID) [PMID 26496610]; DSN1 (BioGRID) [PMID 24981860]; DYSF (IntAct/BioGRID) [PMID 26496610]; ECH1 (IntAct/BioGRID) [PMID 26496610]; EHMT1 (BioGRID) [PMID 24981860]; EHMT2 (BioGRID) [PMID 24981860].
SGO1 interacts with ELAVL1 (BioGRID) [PMID 19322201]; ELOC (IntAct/BioGRID) [PMID 26496610]; FRA10AC1 (BioGRID) [PMID 33961781]; H2BC10 (IntAct/BioGRID) [PMID 25281560]; H2BC4 (IntAct/BioGRID) [PMID 25281560]; H2BC6 (IntAct/BioGRID) [PMID 25281560]; H2BC7 (IntAct/BioGRID) [PMID 25281560]; H2BC8 (IntAct/BioGRID) [PMID 25281560]; H3-3A (BioGRID) [PMID 36089195]; H3-3B (BioGRID) [PMID 36089195]; H3C1 (BioGRID) [PMID 36089195]; H3C10 (BioGRID) [PMID 36089195]; H3C11 (BioGRID) [PMID 36089195]; H3C12 (BioGRID) [PMID 36089195]; H3C2 (BioGRID) [PMID 36089195]; H3C3 (BioGRID) [PMID 36089195]; H3C4 (BioGRID) [PMID 36089195]; H3C6 (BioGRID) [PMID 36089195]; H3C7 (BioGRID) [PMID 36089195]; H3C8 (BioGRID) [PMID 36089195]; HERC2 (BioGRID) [PMID 33961781]; HNRNPAB (IntAct/BioGRID) [PMID 26496610]; HPS5 (IntAct/BioGRID) [PMID 26496610]; IMPACT (IntAct/BioGRID) [PMID 26496610]; INCENP (BioGRID) [PMID 17322402].
SGO1 interacts with ISY1 (BioGRID) [PMID 33961781]; KAT6B (IntAct/BioGRID) [PMID 26496610]; KIF2C (IntAct/BioGRID) [PMID 26496610]; KLHL36 (IntAct/BioGRID) [PMID 26496610]; LIMS1 (IntAct/BioGRID) [PMID 26496610]; LRRC59 (HPRD) [PMID 16541025]; LRRC8D (BioGRID) [PMID 25736928]; MIS12 (BioGRID) [PMID 24981860]; MLLT6 (IntAct/BioGRID) [PMID 28514442, 33961781]; MPHOSPH10 (HPRD) [PMID 16541025]; MTCL3 (BioGRID) [PMID 33961781]; NCOR1 (IntAct/BioGRID) [PMID 26496610]; NEURL4 (BioGRID) [PMID 33961781]; NSL1 (BioGRID) [PMID 20231385, 24981860]; PAF1 (BioGRID) [PMID 33961781]; PCBP3 (BioGRID) [PMID 33961781]; PDS5A (IntAct/DIP/BioGRID) [PMID 23242214]; PDS5B (IntAct/DIP) [PMID 23242214]; PFDN2 (IntAct/BioGRID) [PMID 26496610]; PLK1 (BioGRID) [PMID 18331714]; PMF1 (BioGRID) [PMID 24981860]; POGZ (IntAct/BioGRID) [PMID 20562864, 24981860]; PPM1A (IntAct) [PMID 16541025]; PPP2CA (IntAct/DIP/BioGRID/HPRD) [PMID 16541025, 18716626, 19156129, 23901111, 27880917, 28330616 and 2 more]; PPP2CB (IntAct/BioGRID/HPRD) [PMID 16541024, 19156129, 26186194, 28514442, 33961781].
SGO1 interacts with PPP2R1A (IntAct/BioGRID/HPRD) [PMID 16541024, 19156129, 28330616, 33961781]; PPP2R1B (BioGRID/HPRD) [PMID 16541024, 33961781]; PPP2R5A (IntAct/BioGRID/HPRD) [PMID 16541024, 16541025, 23901111, 33961781]; PPP2R5B (BioGRID/HPRD) [PMID 16541024, 33961781]; PPP2R5C (BioGRID/HPRD) [PMID 16541024, 23901111, 33961781]; PPP2R5D (IntAct/BioGRID/HPRD) [PMID 16541024, 16541025, 21666598, 33961781]; PPP2R5E (BioGRID/HPRD) [PMID 16541024, 33961781]; PRKDC (HPRD) [PMID 16541024]; PRNP (BioGRID) [PMID 36543142]; PTPA (BioGRID) [PMID 23242214]; RAD21 (IntAct/DIP) [PMID 23242214, 25173175, 29263825]; RAD51 (IntAct/BioGRID) [PMID 26496610]; RB1CC1 (IntAct/BioGRID) [PMID 26496610]; RPL28 (HPRD) [PMID 16541025]; RPL7 (HPRD) [PMID 16541025]; RPL7A (HPRD) [PMID 16541025]; RPLP1 (HPRD) [PMID 16541025]; RPS15 (IntAct/BioGRID) [PMID 30021884]; RPSA2 (BioGRID) [PMID 33961781]; S100A2 (BioGRID) [PMID 33961781]; SET (IntAct/BioGRID/HPRD) [PMID 16541025, 26496610]; SGO2 (DIP) [PMID 20739936]; SMC1A (IntAct/DIP/BioGRID) [PMID 23242214]; SMC3 (DIP) [PMID 23242214]; STAG2 (IntAct/DIP) [PMID 23242214, 25173175, 29263825].
SGO1 interacts with SUPT6H (IntAct/BioGRID) [PMID 26496610]; UBR2 (IntAct/BioGRID) [PMID 26496610]; USP1 (BioGRID) [PMID 33961781]; USP12 (BioGRID) [PMID 33961781]; USP46 (BioGRID) [PMID 33961781]; WAPL (IntAct/DIP/BioGRID) [PMID 23242214]; WDCP (IntAct/BioGRID) [PMID 26496610]; WDR20 (BioGRID) [PMID 33961781]; WDR48 (BioGRID) [PMID 33961781]; WDR5 (IntAct/BioGRID) [PMID 26496610]; XRCC5 (HPRD) [PMID 16541024]; XRCC6 (HPRD) [PMID 16541024]; ZNF445 (BioGRID) [PMID 24981860]; ZNF644 (BioGRID) [PMID 24981860]; ZNF768 (IntAct/BioGRID) [PMID 26496610].